Compound: WAY-612202
Species: Homo sapiens
Database: Probes & Drugs

Targets (8):
- GAA (alpha glucosidase): biochemical pActivity 4.85
- RECQL (RecQ like helicase): biochemical pActivity 4.4
- KMT2A (lysine methyltransferase 2A): biochemical pActivity 4.65
- MMP2 (matrix metallopeptidase 2): biochemical pActivity 5.03
- PSMD14 (proteasome 26S subunit, non-ATPase 14): biochemical pActivity 4.55
- MEN1 (menin 1): biochemical pActivity 4.65
- FFP: biochemical pActivity 4.05
- F2 (coagulation factor II, thrombin): biochemical pActivity 4.4
